Organism: Pseudomonas aeruginosa PAO1
Source: Gene Ontology annotations
Aspect: biological process
Evidence codes: IEA electronic annotation

Genes annotated directly (1):
- PA2732 (hypothetical protein): involved in, IEA

Further genes annotated to more specific terms (1):
- PA2734 (hypothetical protein)

GO term: DNA modification
The covalent alteration of one or more nucleotide sites in DNA, resulting in a change in its properties.
Identifier: GO:0006304
Parent terms: is a DNA metabolic process; is a macromolecule modification
Child terms with annotated genes: DNA restriction-modification system (1)
